Organism: Homo sapiens
Source: Enrichr library Rare Diseases AutoRIF ARCHS4 Predictions
Set type: genes associated with a disease
Resource: https://amp.pharm.mssm.edu/geneshot/

Genes (200):
PLEKHH1, MYRF, ATP1A3, SLC25A23, TMEM151A, KCNH3, JPH3, PDZD4, MAPK8IP2, CNDP1, TOM1L2, WBP2, CERCAM, FA2H, CAMKK2, KCNJ9, SLC6A17, TMEM144, HSPA2, SLC8A2, CARNS1, NGEF, KCNQ2, MBP, SIRPA,
NCDN, SNPH, EFHD1, IDS, BCL2L2, LHPP, NAPB, CNTNAP1, TUBB4A, PLEKHB1, PSD, GPR37, PPFIA4, UNC5A, STX1B, HPCA, OPALIN, SPTBN4, CPLX2, STXBP1, SLC5A11, NDRG2, ADAM11, EPB41L1, SV2B,
ARHGEF4, CNTNAP4, RIMS3, AIFM3, CDK18, LYNX1, OLFM1, APBB1, KCNT1, LGI3, PEX5L, FAIM2, NRXN2, FAM163B, CAMK2B, ITPK1, RAP1GAP, KCNC1, CA11, APLP1, LMTK1, FGF1, TOLLIP, SNAP25, RAB6B,
ASPNAT, HCN2, GRIN1, RAPGEF5, SNAP91, KIAA0513, CHRM1, ATP2B2, NPTX1, ADGRB2, KIF5A, BCAS1, SYP, MAG, BSN, ERMN, MOG, RP5-1187M17.10, SYN1, DLG4, CPLX1, DNM1, NRGN, IGSF8, S100B,
KCNJ10, SEPTIN8, PPP2R2C, CEND1, FMNL2, RPH3A, MTURN, ABCA2, PNMA8B, MAP1A, SLC1A2, KCNS1, SLAIN1, GABRD, CABP1, THRA, VAMP2, B3GAT1, SEPTIN5, MAPRE3, KCNA2, SCN2B, IQSEC3, TTYH2, GAS7,
SCN1B, SLC22A17, SULT4A1, PCDHGC5, CCK, PAQR6, TPPP, GDI1, KIF1A, SNCB, PRNP, VSNL1, SORT1, GABBR1, SLC17A7, MAPK8IP1, DAAM2, SLC6A7, HPCAL4, DNAJB2, RASGRF1, SLC12A5, NCS1, HAPLN2, TMEM151B,
SYT1, FBXL16, CNP, KCNJ4, CHN1, PRKAR1B, RAPGEF4, PTGDS, PRR18, RAB3A, GNAO1, ADORA1, TEF, NPTXR, CHADL, DIRAS2, DNAJC6, CADM3, TMEM235, NFASC, PLP1, SYNGR1, PLXNB3, ARHGEF25, SYN2,
GPRC5B, FAM131B, SCAMP5, RUNDC3A, PIP5K1C, MOBP, KNDC1, CAMK2A, CLIP3, PHF24, CALM3, PPP3R1, AK5, SRCIN1, QDPR, SEPTIN4, NDRG4, BRSK1, PACSIN1, CLDND1, AGAP2, CASKIN1, PHYHIP, MAP6D1, DBNDD2

Gene list: Cerebral sclerosis similar to Pelizaeus-Merzbacher disease
